Organism: Danio rerio
Source: Alliance of Genome Resources disease annotations
Evidence codes: IEA electronic annotation

Associated genes (1):
- crybb2 (crystallin, beta B2): implicated via orthology, IEA based on CRYBB2 (Hsa), Crybb2 (Mmu)

Disease: cataract 3 multiple types
A cataract that has material basis in heterozygous mutation in the beta-B2-crystallin gene (CRYBB2) on chromosome 22q11.
Identifier: DOID:0110269
Synonyms: cataract 3 multiple types with or without microcornea; Cataract, Congenital, Blue Dot Type, 2; CTRCT3
Parent terms: is a autosomal dominant disease; is a cataract
